Organism: Homo sapiens
Source: ChEA3 tissue library, pancreas
Content: genes co-expressed with the factor in samples of this tissue

Co-expressed genes (300):
NXPE3, PPP2R2C, ZNF780A, ZNF639, BEND6, ZNF229, CLVS2, FBXW11, PDE12, PTGR3, OSTM1, FAM171B, SMU1, FAM135B, KATNAL1, TCAF2, LINC02693, TMEM106B, CACNA1B, ASB4, GRIN2A, RRAGD, FYTTD1, TTC9B, NIPA1,
SLC2A13, EIF4G2, CPEB4, ACP3, CFAP97, CCNYL2, BTBD1, KCNMA1, TBC1D12, CACNA1G, PCDHAC2, TOMM70, SLC25A32, KCNA2, CYB5R4, DNAJC14, PNMA2, AC010980.2, TXLNA, ARPP19, FICD, BLTP3B, FBXO10, VMA21, SEC22C,
TMEM132D, FPGT-TNNI3K, VAX1, TSPYL5, SS18, DYNC1I1, C3orf18, ECPAS, WDR89, DCTN4, EML1, PEG3, UNC80, MID2, BEST3, RNF6, NEGR1, CLASP2, ATRNL1, ZBED5, PCBP3, ATL3, SLC35A5, ZYG11B, PALS2,
FMN1, ICE2, CECR7, SPPL2A, TMEM200A, TNR, WDR7, RP3-403A15.5, GPR158, ARCN1, MAP7D2, CDC27, THAP5, ZNF844, CHRNA4, FMN2, ZBTB24, DNAJC3, TUNAR, OPRD1, RRN3, NAP1L2, E2F6, PPM1E, ACAP2,
CLGN, IBTK, SLC6A17, DGKE, BPNT2, NALCN, MCF2L2, RP11-566K19.5, UBE3C, CHUK, DCAF16, MTUS2, MCM9, LINC00680, PCARE, EXOC8, CIPC, MAGI2, TMX4, KCNA1, SGSM1, SYT4, AAGAB, KRR1, PPIP5K2,
HSPA13, TP53TG3, RP11-545A16.3, RAB21, RAB39B, ENSA, ST8SIA5, DZIP3, EIF4E, ZNF667, RPL3L, ZNF585B, PPM1H, SEC23IP, CTD-2554C21.2, GOLGA8K, SCRN3, PPM1L, OSGIN2, STK33, SRD5A1, DCLRE1A, ALG11, RASGEF1A, NUP98,
ACADSB, KCTD18, DNAH5, NR1D2, AL023806.1, MAP3K2, GNA12, TTC7B, THUMPD3, MYH13, KBTBD4, CAPS2, CSNK1A1, NUTM2B, HLA-L, KCNG3, CHM, SERTAD4BP, SIAH1, GNL2, RP11-12A20.6, CTNNA2, SYP, IL13, AC008072.1,
RASGEF1B, CMSS1, TSNAX, MCFD2, FAM90A2P, SHC4, GPRASP2, TRPC1, DNM1P51, RP11-822E23.6, CFAP92, NDUFS1, SERINC1, TNFRSF11A, ZRANB1, CFAP61, OR11A1, PHKA1, ERVW-1, PATE4, ANKEF1, SYT11, SAR1B, LHFPL4, ADGRF5P1,
DMRTC2, ROCK1P1, SOCS5, WSB2, TTC34, RP11-69H7.2, IGFL4, SULT1C5P, SPATA31A3, CCT6B, PDE4DIP, KCMF1, C4orf50, NEXMIF, PITHD1, BAG5, RP11-377H23.1, STAT3, RGR, ANKRD20A19P, DNM1P46, CCDC13, SSX2IP, ABCD1P2, LRP11,
GPRASP1, SLC25A12, DHX32, USP38, USP17L2, PCDHB6, DYNAP, GTF2IP7, FAM199X, GADL1, CA8, FITM2, OLFM1, ZC3H12C, C1QTNF9, GOLM2, PRDM4, PDZD8, GALR1, RGS22, HAPSTR1, HHIPL2, CT476828.21, CT476828.5, ALK,
SUCLG2P4, CEBPG, MGAT4C, MPP4, COL20A1, RP11-402K9.1, RLIM, MAPRE1, RAB3GAP1, TOR3A, DNM1P34, SLC26A2, LRFN5, DLGAP2, SLC39A9, ILDR2, APOL4, ACOT12, ALKBH5, SPTB, EIF5A2, VOPP1, OTOF, MTO1, ACSM5P1,
CT476828.20, ZNF646P1, YIPF6, HLF, OR4A21P, SPATA31E1, NRSN1, NCKAP1, SPATA31D5P, AKR1B15, OR9G3P, OTUD3, GDAP1, EPS15P1, SPATA31E2P, ATP6V1C1, UTS2B, ADCYAP1R1, NEBL, LONRF2, RTKN2, RP11-104C4.2, ZNF263, PLCL2, KCNK10

Transcription factor: ZNF365 (zinc finger protein 365)
